GO term: limb morphogenesis
Species: Mus musculus
Database: Gene Ontology annotations
Description: The process in which the anatomical structures of a limb are generated and organized. A limb is a paired appendage of a tetrapod used for locomotion or grasping.
Identifier: GO:0035108
Parent terms: is a appendage morphogenesis; part of limb development
Child terms with annotated genes: embryonic limb morphogenesis (147); post-embryonic limb morphogenesis (5); forelimb morphogenesis (47); hindlimb morphogenesis (47); limb joint morphogenesis (8); limb bud formation (9)
Aspect: biological process
Evidence codes: IDA direct assay; IEA electronic annotation; IGI genetic interaction; IMP mutant phenotype; ISO sequence orthology; ISS sequence or structural similarity

Genes annotated directly (34):
- Hoxd13 (homeobox D13): acts upstream of or within, IMP PMID:11543619; IGI with Evx2 PMID:8978698
- Bak1 (BCL2-antagonist/killer 1): acts upstream of or within, IGI with Bax PMID:11163212
- Ptch1 (patched 1): involved in, IEA; ISO
- Tbx3 (T-box 3): acts upstream of or within, IMP PMID:12668638 | involved in, IMP PMID:27046536
- Pcsk5 (proprotein convertase subtilisin/kexin type 5): involved in, IMP PMID:18519639
- Ift140 (intraflagellar transport 140): acts upstream of or within, IMP PMID:24009529
- Fbn2 (fibrillin 2): acts upstream of or within, IMP PMID:10700192
- Asph (aspartate-beta-hydroxylase): acts upstream of or within, IMP PMID:11773073
- Evx2 (even-skipped homeobox 2): acts upstream of or within, IGI with Hoxd13 PMID:8978698; IMP PMID:8978698
- Lrp5 (low density lipoprotein receptor-related protein 5): acts upstream of or within, IGI with Lrp6 PMID:15537447
- Flvcr1 (feline leukemia virus subgroup C cellular receptor 1): acts upstream of or within, IMP PMID:18258918
- Rpgrip1l (Rpgrip1-like): acts upstream of or within, IMP PMID:17558409
- Cibar1 (CBY1 interacting BAR domain containing 1): involved in, IMP PMID:30395363; ISO
- Npr2 (natriuretic peptide receptor 2): involved in, IMP PMID:17728275
- Prickle1 (prickle planar cell polarity protein 1): involved in, IMP PMID:25190059
- Megf8 (multiple EGF-like-domains 8): involved in, IEA; ISO
- Col2a1 (collagen, type II, alpha 1): acts upstream of or within, IMP PMID:10100048
- Fgf10 (fibroblast growth factor 10): acts upstream of or within, IMP PMID:9916808
- Pkdcc (protein kinase domain containing, cytoplasmic): acts upstream of or within, IMP PMID:21553379
- Sik3 (SIK family kinase 3): acts upstream of or within, IMP PMID:22318228
- Lrp6 (low density lipoprotein receptor-related protein 6): acts upstream of or within, IMP PMID:15469977; IGI with Lrp5 PMID:15537447
- Vps54 (VPS54 GARP complex subunit): involved in, IMP PMID:24141020
- Iqce (IQ motif containing E): involved in, ISS; ISO
- Alx4 (aristaless-like homeobox 4): acts upstream of or within, IMP PMID:9374397; IGI with Alx1 PMID:9847249; IMP PMID:9847249
- Gli3 (GLI-Kruppel family member GLI3): acts upstream of or within, IMP PMID:9268572 | involved in, IGI with Zic3 PMID:22234993; IEA; ISO
- Idua (iduronidase, alpha-L): acts upstream of or within, IMP PMID:9097952
- Zic3 (zinc finger protein of the cerebellum 3): involved in, IGI with Gli3 PMID:22234993
- Bax (BCL2-associated X protein): acts upstream of or within, IGI with Bak1 PMID:11163212
- Lmx1b (LIM homeobox transcription factor 1 beta): acts upstream of or within, IMP PMID:20589901
- Nfia (nuclear factor I/A): involved in, IMP PMID:29247144
- Pcnt (pericentrin (kendrin)): acts upstream of or within, IMP PMID:20096683
- Wnt5a (WNT family member 5A): acts upstream of or within, IMP PMID:19795512
- Fgf8 (fibroblast growth factor 8): acts upstream of or within, IGI with Fgf4 PMID:15328019
- Tbx4 (T-box 4): acts upstream of or within, IDA PMID:15621531 | involved in, IEA; ISO; ISS PMID:10945475

Further genes annotated to more specific terms (148):
Lmbr1, Sall3, En1, Rdh10, Shox2, Bpnt2, Intu, Med1, Enpp1, Rarb, Crabp2, Tbx2, Chst11, Pitx2, Large1, Mycn, Msx2, Nog, Gas1, Ror2, Notch2, Ttbk2, Tfap2b, Wnt7a, Pbx1,
Cacna1c, Fgf4, Sall4, Frem2, Hdac1, Hand2, Gja5, Fuz, Hotair, Tfap2a, Gdf5, C2cd3, Map3k20, Nipbl, Zfp219, Hoxd12, Gnas, Ctnnb1, Ext1, Errfi1, Trp63, Hoxa13, Acd, Pitx1, Osr2,
Dlx5, Ski, Gpc3, Lrp4, Smad4, Rspo2, Rarg, Plxna2, Tmem107, Mecom, Pbx2, Alx3, Hoxa9, Dkk1, Tgfb2, Dync2h1, Hoxc11, Gja1, Sp9, Sema3c, Grhl2, Psen1, B9d1, Tbc1d32, Psen2,
Smarca4, Lnpk, Ift52, Sfrp2, Ark2c, Wdpcp, Twist1, Wdr19, Fgf9, Ift122, Reck, Hoxa10, Fbxw4, Ihh, Prrx1, Gli2, Dlx6, Atrx, Zbtb16, Chd7, Mir23a, Fzd6, Col6a1, Fgfr2, Ift88,
Mbnl1, Alx1, Mks1, Hoxd11, Aff3, Tmem231, Mustn1, Cyp26b1, Bmp4, Wnt3, Bmpr1a, Gna12, Osr1, Notch1, Bcl2l11, Fgfr1, Grem1, Prrx2, Mosmo, Col3a1, Fmn1, Sp8, Ece1, Lef1, Cnpy4,
Gnaq, Hoxd9, Hoxd10, Fras1, Wnt9a, Msx1, Hdac2, Ift54, Runx2, Hoxc10, Cplane1, Tulp3, Hoxa11, Dicer1, Shh, Sox9, Rab23, Aldh1a2, Tbx5, Hnf1a, Bmp7, Sall1, Sulf1
